Gene list: recurrence
Species: Homo sapiens
Database: Harmonizome dataset GeneRIF Biological Term Annotations
Set type: biological term
Association: gene-biological term associations from literature-supported statements describing functions of genes
Measurement: association by literature curation

Genes (715):
AAAS, ABCB1, ABCB5, ABCB6, ABCC2, ABCG2, ABCG8, ABI1, ACE, ADAM12, ADAM8, ADGRE5, ADORA2A, AFAP1L2, AFP, AGR2, AHSG, AKR1B10, AKT1, ALB, ALDH1A1, ALDH2, ALDH3A1, ALDH7A1, ALK,
AMBP, ANG, ANGPT2, ANXA2, AOX1, APC, APLN, APOE, AR, AREG, ASAP1, ASPM, ATG9A, ATM, ATP1A2, ATXN2, AURKA, AURKB, AVP, BAMBI, BAX, BCAR1, BCL2, BDNF, BIRC3,
BIRC5, BIRC6, BIRC7, BMI1, BMP2, BMP7, BRAF, BRCA1, BRCA2, BSG, C3, C7, CA1, CA2, CA9, CADM1, CADM2, CASP3, CAV1, CAV2, CCDC181, CCL11, CCL2, CCL3, CCL4,
CCL5, CCN1, CCN2, CCN4, CCNA2, CCNB1, CCND1, CCND2, CCNE1, CCR7, CD14, CD163, CD24, CD274, CD34, CD40, CD40LG, CD44, CD46, CD5, CD55, CD74, CD82, CD8A, CD9,
CDC50B, CDC73, CDCP1, CDH1, CDH11, CDH13, CDH2, CDH5, CDK1, CDKN1A, CDKN1B, CDKN2A, CDKN2B-AS1, CDO1, CDON, CDX2, CEACAM1, CEACAM5, CEACAM6, CEBPA, CEP164, CERK, CFB, CFH, CFLAR,
CGB3, CHAC1, CHAF1A, CHD7, CHFR, CHI3L1, CIC, CKAP2, CLDN1, CLDN10, CLDN4, CLDN7, CLOCK, CNN1, CNOT12, COL1A1, COL3A1, COL7A1, COL9A2, COMT, CPB2, CPT2, CR1, CREBBP, CRISP3,
CRP, CRYAB, CRYBG1, CSF1, CSF3, CSK, CSPG4, CTLA4, CTNNB1, CTSB, CTSD, CX3CL1, CXCL10, CXCL12, CXCL14, CXCL8, CXCR4, CYBA, CYP19A1, CYP1A2, CYP2C19, CYP2C9, CYP2D6, CYP2R1, DAG1,
DAPK1, DAXX, DCC, DCN, DDR1, DDR2, DDX1, DENND2D, DICER1, DLEC1, DNAJB4, DPYD, DRD2, DRD4, DSPP, DUSP6, DUT, E2F1, EBAG9, EDN1, EDN3, EDNRB, EFNA1, EGF, EGFR,
EHF, EIF3F, EIF4E, EMSY, ENG, EOMES, EP300, EPAS1, EPB41L3, EPCAM, EPHA2, EPHX1, EPHX2, EPOR, ERBB2, ERBB3, ERBB4, ERCC1, ERCC2, ERG, ESR1, ETS2, EZH2, F2, F2R,
F2RL1, F2RL3, F3, F5, FANCD2, FAP, FASLG, FDPS, FGF19, FGF2, FGF9, FGFR4, FHIT, FLOT1, FLT1, FLT4, FN1, FOLH1, FOXM1, FOXP2, FOXP3, FSCN1, FUBP1, FZD4, GABARAPL1,
GALNT3, GAS1, GATA3, GATA4, GHRL, GJA1, GJB1, GJB2, GLI1, GLI2, GNAS, GP1BA, GP9, GPC3, GRHL2, GRN, GSTM1, GSTP1, GSTT1, H1-3, H19, H3-4, H4C16, HAS2, HDAC1,
HDAC3, HDGF, HERPUD1, HGF, HIF1A, HK2, HLA-DQA1, HLA-DRA, HLA-DRB1, HMOX1, HNF1B, HOTAIR, HOXA9, HOXB13, HP, HPSE, HSPA5, HSPA9, HSPB2, HSPD1, HTATIP2, HTR2A, HYAL1, IAPP, ICAM1,
IDH1, IFNG, IFNL3, IGF1, IGF1R, IGF2, IGFBP1, IGFBP2, IGFBP3, IL10, IL13, IL15, IL17A, IL18, IL1A, IL1B, IL1RN, IL33R, IL4, IL6, IMP3, INA, IQSEC1, ITGA2, ITGA2B,
ITGA6, ITGB3, ITPR1, JAG1, JAG2, KDM1A, KDM3A, KDM3B, KDM5A, KDR, KHDRBS3, KIF11, KIF20A, KIR2DL3, KIT, KLF4, KLF5, KLF6, KLF8, KLK1, KLK13, KLK2, KLK3, KLK6, KPNA2,
KRAS, KRT18, KRT19, KRT20, L1CAM, L3MBTL1, LAPTM4B, LCN2, LCP1, LGALS1, LGALS3, LGALS7, LGALS8, LIF, LIN28B, LPA, LUM, LZTS1, MACC1, MACROH2A1, MACROH2A2, MAD1L1, MAD2L1, MAGEC2, MAGED4B,
MALAT1, MAOA, MASP2, MBL2, MCAM, MCM2, MCM5, MCM6, MDC1, MDK, MDM2, MEFV, MET, MGMT, MIA, MIF, MIR106A, MIR125B1, MIR125B2, MIR130B, MIR142, MIR143, MIR145, MIR146B, MIR148A,
MIR155, MIR15B, MIR185, MIR195, MIR199A1, MIR200A, MIR200B, MIR21, MIR210, MIR215, MIR216A, MIR221, MIR222, MIR29A, MIR30C1, MIR30C2, MIR335, MIR34B, MIR375, MIR429, MIR451A, MIR483, MIR605, MIR608, MIR93,
MKI67, MLH1, MME, MMP1, MMP11, MMP12, MMP13, MMP2, MMP7, MMP8, MMP9, MSH2, MSLN, MSMB, MSR1, MTA1, MTHFR, MTOR, MUC1, MUC16, MUC2, MVP, MYC, NACC1, NCOA1,
NDRG1, NDRG2, NELFE, NEUROG1, NFE2L2, NFKB1, NIPA2, NME1, NOB1, NOD2, NOS3, NOTCH1, NOTCH3, NPHS2, NPM1, NPPB, NPSA, NR1I2, NRAS, NRCAM, NRG1, NUCB2, NUCKS1, NUSAP1, OCIAD1,
ODC1, OGG1, ORAI1, PAK1, PARD3, PARD6A, PARK7, PARP1, PAWR, PAX8, PBK, PCA3, PCDH10, PCLAF, PCNA, PDCD1, PDCD6, PDGFA, PDGFB, PDGFRA, PDGFRB, PDLIM4, PDPN, PDX1, PEBP1,
PER3, PGF, PGR, PHLDA3, PHOX2B, PIGR, PIK3CA, PIK3CG, PIK3R1, PIM1, PITX2, PLA2G4A, PLAU, PLK1, PLS3, PML, PNKP, PNMA2, PON1, POU4F2, POU5F1, PPA1, PPARA, PPARD, PPARG,
PPARGC1A, PPP1CA, PRB3, PRDX1, PRKCH, PRKCI, PRKCQ, PRKCZ, PRKD1, PRKD2, PROM1, PROS1, PRPF19, PSCA, PTCH1, PTEN, PTGES, PTGS1, PTGS2, PTMA, PTP4A3, PTPN11, PTPN12, PTPN3, PTTG1,
PXN, PYCARD, RACGAP1, RAD23B, RARA, RARB, RASSF1, RB1, RBL1, RECK, REG4, RELN, REST, RHOB, RING1, RNASE3, RRM2, RUNX1, S100A4, S100A8, S100A9, S100B, SAA1, SALL4, SATB1,
SCARA3, SCGB3A1, SCN5A, SDC1, SDHB, SEC14L2, SEC62, SELE, SELENBP1, SEMA3A, SEMA3B, SEMA3E, SENP1, SERPINB3, SERPINB4, SERPINB5, SERPINE1, SEZ6, SFRP1, SGK1, SH2B1, SHH, SHOX2, SKIL, SKP2,
SLC18A2, SLC1A2, SLC2A1, SLC67A1, SMAD4, SMARCB1, SMARCC1, SMN1, SNAI1, SNCG, SOCS3, SOCS6, SOD1, SOD2, SOX11, SOX2, SOX4, SP1, SP3, SPARC, SPARCL1, SPEN, SPHK1, SPP1, SPSB1,
SRC, SRD5A1, SRD5A2, ST3GAL3, ST6GAL1, STAT3, STC2, STMN1, SULT1E1, TACC2, TACR1, TACSTD2, TBXT, TECTB, TERT, TFPI2, TG, TGFA, TGFB1, TGM2, TGM4, THBS1, THOC1, THOP1, TIMP1,
TIMP2, TIMP3, TK1, TKTL1, TLR3, TLR4, TLR5, TLR7, TLR8, TLR9, TMPRSS2, TNC, TNF, TNFAIP8, TNFRSF11B, TNFRSF1A, TNFSF10, TNFSF11, TNNT2, TOP2A, TP53, TP53BP1, TP63, TRIM28, TRMT2A,
TTR, TUBA1A, TWIST1, TYMS, UBR5, UCHL5, UCP2, UGT2B15, UHRF1, UMPS, UNC5B, UPK3A, USF1, USF2, VAV3, VCAM1, VCAN, VDR, VEGFA, VEGFC, VIL1, VIM, WARS1, WFDC2, WNT5A,
WT1, XAF1, XIAP, XRCC1, YAP1, YBX1, YWHAZ, ZBTB20, ZDHHC2, ZEB1, ZFP36, ZNF148, ZNF154, ZNF410, ZNRD2
